# Central post-stroke pain

Organism: Homo sapiens
Source: DisGeNET, all sources
Class: Sign or Symptom

Score below 0.1, mostly text-mined (9):
- AGER (advanced glycosylation end-product specific receptor)
- HIF1A (hypoxia inducible factor 1 subunit alpha)
- HMGB1 (high mobility group box 1)
- MOK (MOK protein kinase)
- CXCL12 (C-X-C motif chemokine ligand 12)
- TLR4 (toll like receptor 4)
- CXCR4 (C-X-C motif chemokine receptor 4)
- DDAH1 (dimethylarginine dimethylaminohydrolase 1)
- NLRP3 (NLR family pyrin domain containing 3)

UMLS: C0423719
